Compound: PD148078
Species: Homo sapiens
Database: Probes & Drugs

Targets (8):
- CASP3 (caspase 3): biochemical pActivity 4.92
- KMT2A (lysine methyltransferase 2A): biochemical pActivity 4.4
- MEN1 (menin 1): biochemical pActivity 4.4
- NPC1 (NPC intracellular cholesterol transporter 1): biochemical pActivity 5.75
- RAB9A (RAB9A, member RAS oncogene family): biochemical pActivity 5.9
- SENP6 (SUMO specific peptidase 6): biochemical pActivity 5.69
- SENP7 (SUMO specific peptidase 7): biochemical pActivity 5.72
- SENP8 (SUMO peptidase family member, NEDD8 specific): biochemical pActivity 5.61
